# Trehalose biosynthesis (TREHB)

Organism: Drosophila melanogaster
Source: FlyBase metabolic pathways

Members (2):
- Tret1-1 (Trehalose transporter 1-1)
- Tps1 (Trehalose-6-phosphate synthase 1)

Identifier: FBgg0002044
Parent terms: subgroup of Carbohydrate metabolism (CARMET)
